Set: Oral squamous cell carcinoma
Species: Homo sapiens
Database: Enrichr library Rare Diseases GeneRIF ARCHS4 Predictions
Set type: genes associated with a disease
Resource: https://www.ncbi.nlm.nih.gov/gene/about-generif

Genes (200):
ABCC1, ABL1, ACTN1, ACTN4, ADAM9, AKT1S1, ANKRD52, ANXA5, APH1A, APLP2, ARHGAP31, ARHGEF11, ARHGEF2, ATP13A3, B4GALT5, BAX, BCL3, BCL9L, BLTP2, CALR, CAPN2, CAPNS1, CAVIN1, CCND1, CD151,
CDC42BPB, CEBPB, CENPB, CHMP4B, CHPF2, CKAP4, CLCF1, CLIC4, CNOT12, CRIM1, CRTAP, CTNNA1, CTSZ, CYFIP1, DLST, DRAM1, ECE1, EHD1, EHD2, EHD4, EIF4G1, ELF4, ERF, EXT1, EXT2,
FAM120A, FKBP10, FLII, FLNA, FN1, FNDC3B, FOSL2, FRMD6, FURIN, GALNT2, GANAB, GATAD2A, GNAI2, GNS, GPR107, GRINA, GRN, HDLBP, HELZ2, ICAM1, IER3, IGF2R, INF2, INPPL1, ISY1-RAB43,
ITGB1, ITGB5, KDM5C, KIRREL1, LAMB2, LAMC1, LAMP1, LASP1, LMNA, LOXL2, LRP1, LRP10, LRRC59, MAFG, MAPKAPK2, METRNL, MGAT1, MGAT4B, MICALL1, MMP14, MOGS, MRC2, MSN, MYH9, MYO1C,
MYO1E, MYO9B, MYOF, NACC1, NDST1, NECTIN2, NFE2L1, NFKB2, NIBAN2, NOP9, NOTCH2, NT5E, NUCB1, OGFR, OSMR, P4HB, PALM2AKAP2, PDCD1LG2, PFKFB3, PHRF1, PI4K2A, PICALM, PIEZO1, PKM, PLAUR,
PLCB3, PLEKHM2, PLOD1, PLXNB2, PLXND1, PNPLA6, PPARD, PPP1R18, PTPN1, PVR, PXDC1, PXDN, PXN, RAB35, RAB5C, RAD23B, RAPGEF1, RELB, RNF145, RNF19B, RRAS, RRBP1, S100A11, SBNO2, SCAF1,
SDF4, SEC61A1, SELENON, SEPTIN9, SERPINH1, SH3PXD2B, SHC1, SLC12A4, SLC16A3, SLC39A7, SLC4A2, SNX33, SNX9, SPHK1, SPSB1, SQSTM1, SRC, SRXN1, SUPT6H, SURF4, SYDE1, SZRD1, TAOK2, TFE3, TGFBI,
TICAM1, TIMP2, TLN1, TMBIM1, TMEM127, TMEM63B, TNFRSF12A, TNIP1, TNS3, TPD52L2, TPM4, TRAM2, TRIM25, TRIP10, TSPAN4, TTYH3, TUBB6, UBE2Z, UPF1, VASP, VIM, WDR1, YKT6, ZC3H12A, ZDHHC5
